Thimble-shaped middle phalanges of hand
Homo sapiens, Human Phenotype Ontology gene annotations

The middle phalanx of finger resembles a thimble, a small metal cap to protect the finger while sewing that has a broad (proximal) base and narrower top, whereby both base and top are flat.

Identifier: HP:0006193
Synonyms: Thimble-shaped middle bones of hand
Parent terms: is a Abnormal middle phalanx morphology of the hand

Genes with this phenotype in their diseases (1):
- FGFR3 (fibroblast growth factor receptor 3): Muenke syndrome (OMIM:602849, 22/37)
